Prazosin
Homo sapiens, Enrichr library IDG Drug Targets 2022

Set type: protein targets of a drug or compound
Resource: https://drugcentral.org/

Genes (27):
NQO2, HTR2C, ADRA1A, KCNH2, SCN2A, ADRA2A, MMP1, CSN2, ADRA2C, SLC47A1, OPRM1, DRD4, SLC22A2, ADRA1D, SLC47A2, SLC22A1, HTR1D, HTR1A, HTR2B, ADORA3, SCN1A, ADRA1B, DRD2, MMP9, ADRA2B,
SCN3A, HTR2A
